Gene list: BL1492 (NIPBL)
Species: Homo sapiens
Database: Harmonizome dataset NURSA Protein Complexes
Set type: protein complex
Association: protein-protein complex associations by identification of protein in complex recovered using IP-MS
Measurement: protein complex by immuno-precipitation followed by mass spectrometry

Genes (59):
RPL11, EEF1A1, MYL12A, DNAH7, DDX17, EXOSC2, CEP104, NF2, EIF4A2, HSPA5, SEPTIN9, TUBB4B, RPL12, DCD, FCRL5, NUCLEOLIN, DDX5, PCBP2, RPS18, NAT10, TRIM39, RAB7A, HSPA6, RUVBL2, DDX39A,
TUBA1C, KCTD9, LOC728317, DPYSL2, HSPA1B, TUBB6, RBBP7, HSP90AB1, HSPA8, ACTG1, ESCO2, VIM, SYCP2L, RPL13, TUBB, DCTD, LMNA, SEPTIN7, RPS3, HSPA2, HNRNPU, DDB1, PTBP2, TOP2A, MAU2,
DSG1, TUBB2A, TUBA3E, PRDX6, DPYSL3, NIPBL, RPLP2, NUMA1, TARDBP
